microRNA set: TMEM198B
Species: Homo sapiens
Database: miEAA, NPInter precursor

microRNAs (5):
hsa-mir-107, hsa-mir-196a-2, hsa-mir-24-1, hsa-mir-29c, hsa-mir-6838
